# GO0034145 positive regulation of toll like receptor 4 signaling pathway

Organism: Rattus norvegicus
Source: miEAA, miRWalk GO mature

microRNAs (1):
- rno-miR-21-5p
